Organism: Rattus norvegicus
Source: Gene Ontology annotations
Aspect: biological process
Evidence codes: IDA direct assay; IEA electronic annotation; ISO sequence orthology

Genes annotated directly (2):
- Dhps (deoxyhypusine synthase): involved in, IDA PMID:7721768
- Paox (polyamine oxidase): involved in, IDA PMID:7560898; IEA; ISO

GO term: spermidine catabolic process
The chemical reactions and pathways resulting in the breakdown of spermidine, N-(3-aminopropyl)-1,4-diaminobutane.
Identifier: GO:0046203
Synonyms: spermidine breakdown; spermidine catabolism; spermidine degradation
Parent terms: is a polyamine catabolic process; is a spermidine metabolic process
